carbon catabolite repression of transcription
Saccharomyces cerevisiae S288C, Gene Ontology annotations

A transcription regulation process in which the presence of one carbon source leads to a decrease in the frequency, rate, or extent of transcription of specific genes involved in the metabolism of other carbon sources. Carbon catabolite repression is a mechanism of genetic regulation which the accumulation of catabolites of one substance in the cell represses the formation of enzymes that contribute to the catabolism of other substances.

Identifier: GO:0045013
Synonyms: negative regulation of transcription by carbon catabolites
Parent terms: is a negative regulation of DNA-templated transcription; is a carbon catabolite regulation of transcription; is a carbon catabolite repression
Aspect: biological process
Evidence codes: IMP mutant phenotype

Genes annotated directly (1):
- ERT1 (Ert1p): involved in, IMP (has input PDC1) PMID:25123508
